Organism: Mus musculus
Source: miEAA, GO Annotations indirect mature

microRNAs (1):
- mmu-miR-706

microRNA set: histone H3K36 dimethyltransferase activity (GO:0140954)
